Organism: Schizosaccharomyces pombe
Source: PomBase single-locus phenotype annotations

Genes whose perturbation gives this phenotype (1):
- dap1 (cytochrome P450 regulator Dap1): dap1delta (deletion, Enzyme assay data) PMID:17276356

Phenotype: increased cellular ergosta-5,7,24(28)-trienol level
A cell phenotype observed in the vegetative growth phase of the life cycle in which the amount of ergosta- 5,7,24(28)-trienol  measured in a cell is higher than normal.
Identifier: FYPO:0008297
Parent terms: is a increased level of substance in cell during vegetative growth
